16012520-Table2
Homo sapiens, Harmonizome dataset GeneSigDB Published Gene Signatures

Study: PMID:16012520
Link: http://genesigdb.org/genesigdb/signaturedetail.jsp?signatureId=16012520-Table2
Set type: PubMedID
Association: gene-PubMedID associations by PubMedID of publication reporting gene signature
Measurement: association by data aggregation

Genes (40):
ABCB6, AGRN, ARHGDIB, ASCC3, ATN1, BCAR1, BNIP2, CAST, CORO1A, CTTN, DDAH1, EBP, EXTL1, FBRSL1, FXYD1, GAS7, GCAT, GNA11, HLA-DOA, IDH3A, LCP2, MAPK11, MED21, NIPBL, PHF2,
POLQ, PSD4, PTTG1IP, RAC2, SLC39A1, SNUPN, SPAG9, STAT1, TIMM10, TMED3, TPBG, TPI1, TTF2, TULP3, WAS
